Organism: Homo sapiens
Source: miEAA, miRBase Seed family mature

microRNAs (1):
- hsa-miR-7161-3p

microRNA set: AGAUCUU
